Organism: Homo sapiens
Source: miEAA, NPInter mature

microRNAs (1):
hsa-miR-217-5p

microRNA set: NMDAR
